Prionace glauca: curated Gene Ontology annotations
Source: UniProt-GOA
Evidence codes: ISS sequence or structural similarity; TAS traceable author statement

extracellular matrix (cellular component, GO:0031012)
- mgp (Matrix Gla protein): located in, TAS PMID:14668966

mitochondrial inner membrane (cellular component, GO:0005743)
- mt-cyb (Cytochrome b): located in, ISS
